BISMUTH SUBSALICYLATE
Homo sapiens, DGIdb

Targets (4):
- PTGS2 (prostaglandin-endoperoxide synthase 2): inhibitor; ChEMBL
- PTGS1 (prostaglandin-endoperoxide synthase 1): inhibitor; ChEMBL
- EHMT2 (euchromatic histone lysine methyltransferase 2): DTC
- TDP1 (tyrosyl-DNA phosphodiesterase 1): DTC
